# Abnormality of the intervertebral disk

Organism: Homo sapiens
Source: Enrichr library DisGeNET
Set type: genes associated with a disease
Resource: https://www.disgenet.org

Genes (9):
RIPPLY2, ANKH, DLL3, MESP2, RNU4ATAC, LFNG, XYLT2, HES7, TRPV4
